Gene set: WP_REGULATION_OF_SISTER_CHROMATID_SEPARATION_AT_THE_METAPHASE_ANAPHASE_TRANSITION
Species: Homo sapiens
Database: MSigDB 2026.2.Hs, WikiPathways
Description: Regulation of sister chromatid separation at the metaphase anaphase transition
Exact source: WP4240

Members (14):
APC, BUB1, BUB1B, BUB3, CDC20, CENPE, ESPL1, MAD1L1, MAD2L1, PTTG1, RAD21, SMC1A, SMC3, STAG1
